# regulation of sister chromatid cohesion

Organism: Homo sapiens
Source: Harmonizome dataset GO Biological Process Annotations 2023
Set type: biological process
Association: gene-biological process associations from curated gene annotations
Measurement: association by literature curation

Any process that modulates the frequency, rate or extent of sister chromatid cohesion. (Gene Ontology, GO_0007063)

Genes (9):
CTCF, RAD21, WAPL, DDX11, BUB1, ESPL1, FEN1, AXIN2, CTNNB1

Link: http://amigo.geneontology.org/amigo/term/GO_0007063
